Organism: Homo sapiens
Source: MSigDB 2026.2.Hs, GO biological process

Members (18):
ATP7A, BLOC1S6, BMP4, BMPR2, CLDN18, ERRFI1, FBN1, FGF10, FGFR2, IGFBP5, PDGFA, PHF14, PKDCC, SFTPD, STRA6, TCF21, TGFB3, WFDC2

Gene set: GOBP_LUNG_ALVEOLUS_DEVELOPMENT
lung alveolus development
Exact source: GO:0048286
